endoplasmic reticulum tubular network formation
Mus musculus, Gene Ontology annotations

The aggregation, arrangement and bonding together of a set of components to form the endoplasmic reticulum (ER) tubular network. The ER tubular network is the ER part that comprises the membranes with high curvature in cross-section.

Identifier: GO:0071787
Synonyms: endoplasmic reticulum tubular network assembly; ER tubular network assembly; ER tubular network formation
Parent terms: is a cellular component assembly; is a endoplasmic reticulum tubular network organization
Aspect: biological process
Evidence codes: IBA biological aspect of ancestor; IDA direct assay; IEA electronic annotation; ISO sequence orthology; ISS sequence or structural similarity

Genes annotated directly (6):
- Rtn1 (reticulon 1): involved in, IBA
- Rtn4 (reticulon 4): involved in, ISS; IBA; IEA; ISO
- Rtn3 (reticulon 3): involved in, IDA PMID:24262037; IBA; IEA; ISO
- Zfyve27 (zinc finger, FYVE domain containing 27): involved in, IEA; ISS; IBA; ISO
- Arl6ip1 (ADP-ribosylation factor-like 6 interacting protein 1): involved in, ISS; IBA; IEA; ISO
- Rtn2 (reticulon 2 (Z-band associated protein)): involved in, IBA
